P2RY6 (Homo sapiens): relations recorded in curated interaction databases

P2RY6 interacts with AASS (IntAct/BioGRID) [PMID 30833792]; ACAD9 (IntAct/BioGRID) [PMID 30833792]; ACADM (IntAct/BioGRID) [PMID 30833792]; AFG3L2 (IntAct/BioGRID) [PMID 30833792]; AGPAT2 (IntAct/BioGRID) [PMID 30833792]; ALDH3A2 (IntAct/BioGRID) [PMID 30833792]; ALG5 (IntAct/BioGRID) [PMID 30833792]; ANKRD13A (IntAct/BioGRID) [PMID 30833792]; ANP32E (IntAct/BioGRID) [PMID 30833792]; AP3S1 (IntAct/BioGRID) [PMID 30833792]; ARCN1 (IntAct/BioGRID) [PMID 30833792]; ASPH (IntAct/BioGRID) [PMID 30833792]; ATP13A3 (IntAct/BioGRID) [PMID 30833792]; ATP1A1 (IntAct/BioGRID) [PMID 30833792]; ATP1B1 (IntAct/BioGRID) [PMID 30833792]; ATP1B3 (IntAct/BioGRID) [PMID 30833792]; ATP2A2 (IntAct/BioGRID) [PMID 30833792]; ATP2B1 (IntAct/BioGRID) [PMID 30833792]; ATP5F1A (IntAct/BioGRID) [PMID 30833792]; ATP5F1B (IntAct/BioGRID) [PMID 30833792]; ATP5F1C (IntAct/BioGRID) [PMID 30833792]; ATP5F1E (IntAct/BioGRID) [PMID 30833792]; ATP5IF1 (IntAct/BioGRID) [PMID 30833792]; ATP5ME (IntAct/BioGRID) [PMID 30833792]; ATP5MF (IntAct/BioGRID) [PMID 30833792].
P2RY6 interacts with ATP5MG (IntAct/BioGRID) [PMID 30833792]; ATP5PB (IntAct/BioGRID) [PMID 30833792]; ATP5PD (IntAct/BioGRID) [PMID 30833792]; ATP5PF (IntAct/BioGRID) [PMID 30833792]; ATP5PO (IntAct/BioGRID) [PMID 30833792]; ATP6V1H (IntAct/BioGRID) [PMID 30833792]; AUP1 (IntAct/BioGRID) [PMID 30833792]; BAG5 (IntAct/BioGRID) [PMID 30833792]; BSG (IntAct/BioGRID) [PMID 30833792]; BUB1B (IntAct/BioGRID) [PMID 30833792]; BZW1 (IntAct/BioGRID) [PMID 30833792]; C19orf25 (IntAct/BioGRID) [PMID 30833792]; CALM1 (IntAct) [PMID 30833792]; CALM2 (IntAct) [PMID 30833792]; CALM3 (IntAct) [PMID 30833792]; CALR (IntAct/BioGRID) [PMID 30833792]; CALU (IntAct/BioGRID) [PMID 30833792]; CAND1 (IntAct/BioGRID) [PMID 30833792]; CAND2 (IntAct/BioGRID) [PMID 30833792]; CANX (IntAct/BioGRID) [PMID 30833792]; CCDC47 (IntAct/BioGRID) [PMID 30833792]; CCT7 (IntAct/BioGRID) [PMID 30833792]; CDKAL1 (IntAct/BioGRID) [PMID 30833792]; CERS2 (IntAct/BioGRID) [PMID 30833792]; CFTR (IntAct) [PMID 35156780].
P2RY6 interacts with CHP1 (IntAct/BioGRID) [PMID 30833792]; CIAO1 (IntAct/BioGRID) [PMID 30833792]; CIAO2B (IntAct/BioGRID) [PMID 30833792]; CIP2A (IntAct/BioGRID) [PMID 30833792]; CKAP4 (IntAct/BioGRID) [PMID 30833792]; CLGN (IntAct/BioGRID) [PMID 30833792]; CLPB (IntAct/BioGRID) [PMID 30833792]; CLPTM1L (IntAct/BioGRID) [PMID 30833792]; CNNM4 (IntAct/BioGRID) [PMID 30833792]; COG1 (IntAct/BioGRID) [PMID 30833792]; COG5 (IntAct/BioGRID) [PMID 30833792]; COG6 (IntAct/BioGRID) [PMID 30833792]; COG7 (IntAct/BioGRID) [PMID 30833792]; COPA (IntAct/BioGRID) [PMID 30833792]; COPB1 (IntAct/BioGRID) [PMID 30833792]; COPB2 (IntAct/BioGRID) [PMID 30833792]; COPE (IntAct/BioGRID) [PMID 30833792]; COPG2 (IntAct/BioGRID) [PMID 30833792]; COQ8B (IntAct/BioGRID) [PMID 30833792]; COX4I1 (IntAct/BioGRID) [PMID 30833792]; CSDE1 (IntAct/BioGRID) [PMID 30833792]; CSE1L (IntAct/BioGRID) [PMID 30833792]; CUX1 (IntAct/BioGRID) [PMID 30833792]; CYB5B (IntAct/BioGRID) [PMID 30833792]; CYRIB (IntAct/BioGRID) [PMID 30833792].
P2RY6 interacts with DCAF8 (IntAct/BioGRID) [PMID 30833792]; DDB1 (IntAct/BioGRID) [PMID 30833792]; DDOST (IntAct/BioGRID) [PMID 30833792]; DDX20 (IntAct/BioGRID) [PMID 30833792]; DGKE (IntAct/BioGRID) [PMID 30833792]; DICER1 (IntAct/BioGRID) [PMID 30833792]; DNAJA1 (IntAct/BioGRID) [PMID 30833792]; DNAJA2 (IntAct/BioGRID) [PMID 30833792]; DNAJB12 (IntAct/BioGRID) [PMID 30833792]; DNAJB6 (IntAct/BioGRID) [PMID 30833792]; DNAJC1 (IntAct/BioGRID) [PMID 30833792]; DNAJC10 (IntAct/BioGRID) [PMID 30833792]; DPM1 (IntAct/BioGRID) [PMID 30833792]; DYM (IntAct/BioGRID) [PMID 30833792]; DYNC1LI1 (IntAct/BioGRID) [PMID 30833792]; DYNLL1 (IntAct/BioGRID) [PMID 30833792]; DYNLRB1 (IntAct/BioGRID) [PMID 30833792]; ECPAS (IntAct/BioGRID) [PMID 30833792]; EEF1E1 (IntAct/BioGRID) [PMID 30833792]; EIF2B3 (IntAct/BioGRID) [PMID 30833792]; EIF2B4 (IntAct/BioGRID) [PMID 30833792]; EIF2B5 (IntAct/BioGRID) [PMID 30833792]; EIF3A (IntAct/BioGRID) [PMID 30833792]; EIF3J (IntAct/BioGRID) [PMID 30833792]; EIF3K (IntAct/BioGRID) [PMID 30833792].
P2RY6 interacts with ELOVL5 (IntAct/BioGRID) [PMID 30833792]; EMC1 (IntAct/BioGRID) [PMID 30833792]; EMC2 (IntAct/BioGRID) [PMID 30833792]; EMC3 (IntAct/BioGRID) [PMID 30833792]; EMD (IntAct/BioGRID) [PMID 30833792]; ERAL1 (IntAct/BioGRID) [PMID 30833792]; ERLEC1 (IntAct/BioGRID) [PMID 30833792]; ERLIN1 (IntAct/BioGRID) [PMID 30833792]; ERLIN2 (IntAct/BioGRID) [PMID 30833792]; ESYT1 (IntAct/BioGRID) [PMID 30833792]; ESYT2 (IntAct/BioGRID) [PMID 30833792]; EVI5 (IntAct/BioGRID) [PMID 30833792]; EVI5L (IntAct/BioGRID) [PMID 30833792]; EXOC2 (IntAct/BioGRID) [PMID 30833792]; EXOC4 (IntAct/BioGRID) [PMID 30833792]; FANCD2 (IntAct/BioGRID) [PMID 30833792]; FANCI (IntAct/BioGRID) [PMID 30833792]; FAR1 (IntAct/BioGRID) [PMID 30833792]; FKBP5 (IntAct/BioGRID) [PMID 30833792]; FKBP8 (IntAct/BioGRID) [PMID 30833792]; GALK1 (IntAct/BioGRID) [PMID 30833792]; GCN1 (BioGRID) [PMID 30833792]; GEMIN4 (IntAct/BioGRID) [PMID 30833792]; GEMIN5 (IntAct/BioGRID) [PMID 30833792]; GEMIN6 (IntAct/BioGRID) [PMID 30833792].
P2RY6 interacts with GJA1 (IntAct/BioGRID) [PMID 30833792]; GOLPH3 (IntAct/BioGRID) [PMID 30833792]; GPR89A (IntAct) [PMID 30833792]; GPX8 (IntAct/BioGRID) [PMID 30833792]; GRAMD1A (IntAct/BioGRID) [PMID 30833792]; GRN (IntAct) [PMID 32814053]; GTF2I (IntAct/BioGRID) [PMID 30833792]; H1-5 (IntAct/BioGRID) [PMID 30833792]; HACD3 (IntAct/BioGRID) [PMID 30833792]; HADHA (IntAct/BioGRID) [PMID 30833792]; HADHB (IntAct/BioGRID) [PMID 30833792]; HAX1 (IntAct/BioGRID) [PMID 30833792]; HEATR1 (IntAct/BioGRID) [PMID 30833792]; HELLS (IntAct/BioGRID) [PMID 30833792]; HIGD1A (IntAct/BioGRID) [PMID 30833792]; HMOX2 (IntAct/BioGRID) [PMID 30833792]; HNRNPH1 (BioGRID) [PMID 26760575]; HOXA1 (IntAct/BioGRID) [PMID 32296183]; HSD17B12 (IntAct/BioGRID) [PMID 30833792]; HSP90B1 (IntAct/BioGRID) [PMID 30833792]; IPO11 (IntAct/BioGRID) [PMID 30833792]; IPO13 (IntAct/BioGRID) [PMID 30833792]; IPO4 (IntAct/BioGRID) [PMID 30833792]; IPO5 (IntAct/BioGRID) [PMID 30833792]; IPO7 (IntAct/BioGRID) [PMID 30833792].
P2RY6 interacts with IPO8 (IntAct/BioGRID) [PMID 30833792]; IPO9 (IntAct/BioGRID) [PMID 30833792]; ITGB1 (IntAct/BioGRID) [PMID 30833792]; ITPR3 (IntAct/BioGRID) [PMID 30833792]; JUNB (BioGRID) [PMID 30833792]; KIFBP (IntAct/BioGRID) [PMID 30833792]; KNTC1 (IntAct/BioGRID) [PMID 30833792]; KPNA2 (IntAct/BioGRID) [PMID 30833792]; KPNB1 (IntAct/BioGRID) [PMID 30833792]; KRAS (IntAct/BioGRID) [PMID 30833792]; KRTAP1-1 (IntAct/BioGRID) [PMID 32296183]; KRTAP10-3 (BioGRID) [PMID 25416956]; KRTAP10-7 (IntAct/BioGRID) [PMID 25416956]; KRTAP10-8 (IntAct/BioGRID) [PMID 32296183]; KRTAP12-3 (IntAct/BioGRID) [PMID 32296183]; KRTAP2-3 (BioGRID) [PMID 32296183]; KRTAP2-4 (IntAct/BioGRID) [PMID 32296183]; KRTAP3-3 (IntAct/BioGRID) [PMID 32296183]; KRTAP5-9 (IntAct/BioGRID) [PMID 32296183]; KRTAP9-2 (IntAct/BioGRID) [PMID 32296183]; LGALS3 (IntAct/BioGRID) [PMID 30833792]; LGALS3BP (IntAct/BioGRID) [PMID 30833792]; LMAN2 (IntAct/BioGRID) [PMID 30833792]; LRRC59 (IntAct/BioGRID) [PMID 30833792]; LSM12 (IntAct/BioGRID) [PMID 30833792].
P2RY6 interacts with LTN1 (IntAct/BioGRID) [PMID 30833792]; MACO1 (IntAct/BioGRID) [PMID 30833792]; MAIP1 (IntAct/BioGRID) [PMID 30833792]; MARS1 (IntAct/BioGRID) [PMID 30833792]; MCFD2 (IntAct/BioGRID) [PMID 32296183]; MCM3 (IntAct/BioGRID) [PMID 30833792]; MCRIP1 (IntAct/BioGRID) [PMID 30833792]; MDN1 (IntAct/BioGRID) [PMID 30833792]; MLEC (IntAct/BioGRID) [PMID 30833792]; MLLT11 (IntAct/BioGRID) [PMID 30833792]; MON2 (BioGRID) [PMID 30833792]; MRPS15 (IntAct/BioGRID) [PMID 30833792]; MSH6 (IntAct/BioGRID) [PMID 30833792]; MSI2 (IntAct/BioGRID) [PMID 30833792]; MT-ATP8 (IntAct/BioGRID) [PMID 30833792]; MTOR (IntAct/BioGRID) [PMID 30833792]; NAMPT (IntAct/BioGRID) [PMID 30833792]; NAP1L1 (IntAct/BioGRID) [PMID 30833792]; NAP1L4 (IntAct/BioGRID) [PMID 30833792]; NBAS (IntAct/BioGRID) [PMID 30833792]; NBPF19 (BioGRID) [PMID 32296183]; NCAPD2 (IntAct/BioGRID) [PMID 30833792]; NCAPD3 (IntAct/BioGRID) [PMID 30833792]; NCAPH (IntAct/BioGRID) [PMID 30833792]; NCLN (IntAct/BioGRID) [PMID 30833792].
P2RY6 interacts with NDC1 (IntAct/BioGRID) [PMID 30833792]; NDUFAF4 (IntAct/BioGRID) [PMID 30833792]; NDUFS2 (IntAct/BioGRID) [PMID 30833792]; NOC2L (IntAct/BioGRID) [PMID 30833792]; NOC4L (IntAct/BioGRID) [PMID 30833792]; NOMO1 (IntAct) [PMID 30833792]; NOP16 (IntAct/BioGRID) [PMID 30833792]; NOP9 (IntAct/BioGRID) [PMID 30833792]; NOTCH2NLA (BioGRID) [PMID 32296183]; NOTCH2NLC (IntAct) [PMID 32296183]; NPEPPS (IntAct/BioGRID) [PMID 30833792]; NPLOC4 (IntAct/BioGRID) [PMID 30833792]; NUDC (IntAct/BioGRID) [PMID 30833792]; NUP133 (IntAct/BioGRID) [PMID 30833792]; NUP155 (IntAct/BioGRID) [PMID 30833792]; NUP210 (IntAct/BioGRID) [PMID 30833792]; OS9 (IntAct/BioGRID) [PMID 30833792]; OSBPL8 (IntAct/BioGRID) [PMID 30833792]; OTUB1 (IntAct/BioGRID) [PMID 30833792]; PALD1 (IntAct/BioGRID) [PMID 30833792]; PBXIP1 (IntAct/BioGRID) [PMID 30833792]; PCBP2 (IntAct/BioGRID) [PMID 30833792]; PCK2 (IntAct/BioGRID) [PMID 30833792]; PDIA3 (IntAct/BioGRID) [PMID 30833792]; PDIA6 (IntAct/BioGRID) [PMID 30833792].
P2RY6 interacts with PDS5A (IntAct/BioGRID) [PMID 30833792]; PELO (IntAct/BioGRID) [PMID 30833792]; PEX19 (IntAct/BioGRID) [PMID 30833792]; PGM3 (IntAct/BioGRID) [PMID 30833792]; PGRMC1 (IntAct/BioGRID) [PMID 30833792]; PGRMC2 (IntAct/BioGRID) [PMID 30833792]; PHB1 (BioGRID) [PMID 30833792]; PHB2 (IntAct/BioGRID) [PMID 30833792]; PIGT (IntAct/BioGRID) [PMID 30833792]; PIK3C2A (IntAct/BioGRID) [PMID 30833792]; PLD3 (IntAct/BioGRID) [PMID 30833792]; PLSCR1 (IntAct/BioGRID) [PMID 25416956]; POLR2B (IntAct/BioGRID) [PMID 30833792]; POLR2E (IntAct/BioGRID) [PMID 30833792]; PON2 (IntAct/BioGRID) [PMID 30833792]; PPM1G (IntAct/BioGRID) [PMID 30833792]; PPP1CC (IntAct/BioGRID) [PMID 30833792]; PPP2R1B (IntAct/BioGRID) [PMID 30833792]; PPP4C (IntAct/BioGRID) [PMID 30833792]; PPP6C (IntAct/BioGRID) [PMID 30833792]; PPP6R1 (IntAct/BioGRID) [PMID 30833792]; PPP6R3 (IntAct/BioGRID) [PMID 30833792]; PRKCZ (BIND) [PMID 10383403]; PRKDC (IntAct/BioGRID) [PMID 30833792]; PRPS1 (IntAct/BioGRID) [PMID 30833792].
P2RY6 interacts with PSMB4 (IntAct/BioGRID) [PMID 30833792]; PSMB6 (IntAct/BioGRID) [PMID 30833792]; PSMC1 (IntAct/BioGRID) [PMID 30833792]; PSMC2 (IntAct/BioGRID) [PMID 30833792]; PSMC3 (IntAct/BioGRID) [PMID 30833792]; PSMC4 (IntAct/BioGRID) [PMID 30833792]; PSMC5 (IntAct/BioGRID) [PMID 30833792]; PSMC6 (IntAct/BioGRID) [PMID 30833792]; PSMD1 (IntAct/BioGRID) [PMID 30833792]; PSMD11 (IntAct/BioGRID) [PMID 30833792]; PSMD12 (IntAct/BioGRID) [PMID 30833792]; PSMD13 (BioGRID) [PMID 30833792]; PSMD14 (IntAct/BioGRID) [PMID 30833792]; PSMD2 (IntAct/BioGRID) [PMID 30833792]; PSMD3 (IntAct/BioGRID) [PMID 30833792]; PSMD6 (IntAct/BioGRID) [PMID 30833792]; PSMD7 (IntAct/BioGRID) [PMID 30833792]; PTMA (BIND) [PMID 15861128]; PTPN1 (IntAct/BioGRID) [PMID 30833792]; PTRH2 (IntAct/BioGRID) [PMID 30833792]; PURA (IntAct/BioGRID) [PMID 30833792]; QTRT2 (IntAct/BioGRID) [PMID 30833792]; RAB18 (IntAct/BioGRID) [PMID 30833792]; RAN (IntAct/BioGRID) [PMID 30833792]; RANBP1 (BioGRID) [PMID 30833792].
P2RY6 interacts with RANGAP1 (IntAct/BioGRID) [PMID 30833792]; RARS2 (IntAct/BioGRID) [PMID 30833792]; RAVER1 (BioGRID) [PMID 30833792]; RBBP7 (IntAct/BioGRID) [PMID 30833792]; RCN1 (IntAct/BioGRID) [PMID 30833792]; RCN2 (IntAct/BioGRID) [PMID 30833792]; REEP5 (IntAct/BioGRID) [PMID 30833792]; RFC3 (IntAct/BioGRID) [PMID 30833792]; RHOT2 (IntAct/BioGRID) [PMID 30833792]; RINT1 (IntAct/BioGRID) [PMID 30833792]; RNH1 (IntAct/BioGRID) [PMID 30833792]; RPL36 (IntAct/BioGRID) [PMID 30833792]; RPL39 (IntAct/BioGRID) [PMID 30833792]; RPN1 (IntAct/BioGRID) [PMID 30833792]; RPN2 (IntAct/BioGRID) [PMID 30833792]; RPS27A (IntAct/BioGRID) [PMID 30833792]; RPS6KA3 (IntAct/BioGRID) [PMID 30833792]; RWDD1 (IntAct/BioGRID) [PMID 30833792]; SAAL1 (IntAct/BioGRID) [PMID 30833792]; SACM1L (IntAct/BioGRID) [PMID 30833792]; SCAMP3 (IntAct/BioGRID) [PMID 30833792]; SCCPDH (IntAct/BioGRID) [PMID 30833792]; SCFD1 (IntAct/BioGRID) [PMID 30833792]; SCO2 (IntAct/BioGRID) [PMID 30833792]; SDF4 (IntAct/BioGRID) [PMID 30833792].
P2RY6 interacts with SDHA (IntAct/BioGRID) [PMID 30833792]; SDHB (IntAct/BioGRID) [PMID 30833792]; SEC22B (IntAct/BioGRID) [PMID 30833792]; SEC62 (IntAct/BioGRID) [PMID 30833792]; SEC63 (IntAct/BioGRID) [PMID 30833792]; SEL1L (IntAct/BioGRID) [PMID 30833792]; SELENOF (IntAct/BioGRID) [PMID 30833792]; SET (IntAct/BioGRID) [PMID 30833792]; SGPL1 (IntAct/BioGRID) [PMID 30833792]; SLC1A5 (IntAct/BioGRID) [PMID 30833792]; SLC25A3 (IntAct/BioGRID) [PMID 30833792]; SLC25A6 (IntAct/BioGRID) [PMID 30833792]; SLC27A2 (IntAct/BioGRID) [PMID 30833792]; SLC27A4 (IntAct/BioGRID) [PMID 30833792]; SLC30A9 (IntAct/BioGRID) [PMID 30833792]; SLC39A14 (IntAct/BioGRID) [PMID 30833792]; SLC39A7 (IntAct/BioGRID) [PMID 30833792]; SMC2 (IntAct/BioGRID) [PMID 30833792]; SMC4 (IntAct/BioGRID) [PMID 30833792]; SMN1 (IntAct) [PMID 30833792]; SMN2 (IntAct) [PMID 30833792]; SNRPD1 (IntAct/BioGRID) [PMID 30833792]; SNRPE (IntAct/BioGRID) [PMID 30833792]; SNRPF (IntAct/BioGRID) [PMID 30833792]; SORT1 (IntAct/BioGRID) [PMID 30833792].
P2RY6 interacts with SPAG5 (IntAct/BioGRID) [PMID 30833792]; SPTLC1 (IntAct/BioGRID) [PMID 30833792]; SPTLC2 (IntAct/BioGRID) [PMID 30833792]; SQSTM1 (IntAct/BioGRID) [PMID 30833792]; SRPRA (BioGRID) [PMID 30833792]; SSR4 (IntAct/BioGRID) [PMID 30833792]; ST7 (IntAct/BioGRID) [PMID 30833792]; STAU1 (IntAct/BioGRID) [PMID 30833792]; STRAP (IntAct/BioGRID) [PMID 30833792]; STT3A (IntAct/BioGRID) [PMID 30833792]; STT3B (IntAct/BioGRID) [PMID 30833792]; SURF4 (IntAct/BioGRID) [PMID 30833792]; TAP2 (IntAct/BioGRID) [PMID 30833792]; TBC1D15 (IntAct/BioGRID) [PMID 30833792]; TBC1D9B (IntAct/BioGRID) [PMID 30833792]; TBL2 (IntAct/BioGRID) [PMID 30833792]; TECR (IntAct/BioGRID) [PMID 30833792]; TFRC (IntAct/BioGRID) [PMID 30833792]; THEM6 (IntAct/BioGRID) [PMID 30833792]; THOC2 (IntAct/BioGRID) [PMID 30833792]; TIMM13 (IntAct/BioGRID) [PMID 30833792]; TIMM8B (IntAct/BioGRID) [PMID 30833792]; TM9SF3 (IntAct/BioGRID) [PMID 30833792]; TMED9 (IntAct/BioGRID) [PMID 30833792]; TMEM209 (IntAct/BioGRID) [PMID 30833792].
P2RY6 interacts with TMEM43 (IntAct/BioGRID) [PMID 30833792]; TMEM59 (IntAct/BioGRID) [PMID 30833792]; TMX3 (IntAct/BioGRID) [PMID 30833792]; TNPO1 (IntAct/BioGRID) [PMID 30833792]; TNPO3 (IntAct/BioGRID) [PMID 30833792]; TPP2 (IntAct/BioGRID) [PMID 30833792]; TRAFD1 (IntAct/BioGRID) [PMID 30833792]; TRAPPC5 (IntAct/BioGRID) [PMID 30833792]; TRIP13 (IntAct/BioGRID) [PMID 30833792]; TTC27 (IntAct/BioGRID) [PMID 30833792]; TUBA1C (IntAct/BioGRID) [PMID 30833792]; TUBGCP2 (IntAct/BioGRID) [PMID 30833792]; TUBGCP4 (IntAct/BioGRID) [PMID 30833792]; UBE2V1 (IntAct/BioGRID) [PMID 30833792]; UBE3C (IntAct/BioGRID) [PMID 30833792]; UBE4A (IntAct/BioGRID) [PMID 30833792]; UBR4 (IntAct/BioGRID) [PMID 30833792]; UFD1 (IntAct/BioGRID) [PMID 30833792]; UFL1 (IntAct/BioGRID) [PMID 30833792]; UGGT1 (IntAct/BioGRID) [PMID 30833792]; UNC45A (IntAct/BioGRID) [PMID 30833792]; UQCRH (IntAct/BioGRID) [PMID 30833792]; USP9X (IntAct) [PMID 30833792]; VCP (IntAct/BioGRID) [PMID 30833792]; VDAC1 (IntAct/BioGRID) [PMID 30833792].
P2RY6 interacts with VDAC2 (IntAct/BioGRID) [PMID 30833792]; VDAC3 (IntAct/BioGRID) [PMID 30833792]; VPS8 (IntAct/BioGRID) [PMID 30833792]; WFS1 (IntAct) [PMID 32814053]; XPO1 (IntAct/BioGRID) [PMID 30833792]; XPO4 (IntAct/BioGRID) [PMID 30833792]; XPO5 (IntAct/BioGRID) [PMID 30833792]; XPOT (IntAct/BioGRID) [PMID 30833792]; YIF1B (IntAct/BioGRID) [PMID 30833792]; YIPF5 (IntAct/BioGRID) [PMID 30833792]; YWHAB (IntAct/BioGRID) [PMID 30833792]; YWHAG (IntAct/BioGRID) [PMID 30833792]; YWHAH (IntAct/BioGRID) [PMID 30833792]; ZNF622 (IntAct/BioGRID) [PMID 30833792].